Organism: Homo sapiens
Source: Harmonizome
SNP-phenotype associations curated by ClinVar users from various sources

## Progressive familial heart block type 1B
Genes: TRPM4

## Charcot-Marie-Tooth disease, type 2M
Genes: DNM2

## Tibia, hypoplasia of, with polydactyly
Genes: LMBR1

## alpha Thalassemia
Alpha thalassemia is a thalassemia involving the genes HBA1and HBA2 hemoglobin genes. (Human Disease Ontology, DOID_1099)
Genes: HBA2

## Benign scapuloperoneal muscular dystrophy with cardiomyopathy
Genes: LMNA

## Activated PI3K-delta syndrome
Genes: PIK3CD

## LIPOPROTEIN(a) DEFICIENCY, CONGENITAL
Genes: LPA

## Macrocephaly, alopecia, cutis laxa, and scoliosis
Genes: RIN2

## Hypomyelination, global cerebral
Genes: SLC25A12

## Inclusion body myopathy with early-onset paget disease with or without frontotemporal dementia 2
Genes: HNRNPA2B1

## Molybdenum cofactor deficiency, complementation group A
Genes: MOCS1

## Temtamy syndrome
Temtamy syndrome is a very rare congenital genetic neurological disorder characterized by agenesis/hypoplasia of corpus callosum with developmental abnormalities, ocular disorders, and variable craniofacial and skeletal abnormalities. (Orphanet Rare Disease Ontology, Orphanet_1777)
Genes: C12orf57

## Deficiency of transaldolase
Genes: TALDO1

## Myopathy, congenital, with excess of muscle spindles
Genes: HRAS

## Infantile liver failure syndrome 2
Genes: MARS1

## Dilated cardiomyopathy 1CC
Genes: NEXN

## Premature ovarian failure 8
Genes: STAG3

## Dandy-Walker like malformation with atrioventricular septal defect
Genes: WASHC5

## Familial platelet disorder with associated myeloid malignancy
Genes: RUNX1

## Familial hypertrophic cardiomyopathy 12
Genes: CSRP3

## Skin/hair/eye pigmentation, variation in, 9
Genes: ASIP

## Townes-Brocks-branchiootorenal-like syndrome
Genes: SALL1

## Neutral 1 amino acid transport defect
Genes: SLC6A19

## Chromophobe renal cell carcinoma
A renal cell carcinoma that has_material_basis_in chromophobe cell that appear pale when viewed under microscope, but that are larger and display different features than clear cells. (Human Disease Ontology, DOID_4471)
Genes: HNF1B

## Early infantile epileptic encephalopathy 14
Genes: KCNT1

## Primary open angle glaucoma juvenile onset 1
Genes: MYOC

## Finnish congenital nephrotic syndrome
Genes: NPHS1

## Cataract, microphthalmia and nystagmus
Genes: SIX6

## Mental retardation, autosomal dominant 17
Genes: PACS1

## Autosomal dominant nocturnal frontal lobe epilepsy
Autosomal dominant nocturnal frontal lobe epilepsy (ADNFLE) is a seizure disorder characterized by intermittent dystonia and/or choreoathetoid movements that begin during sleep. The clusters of nocturnal motor seizures are often stereotyped and brief. (Orphanet Rare Disease Ontology, Orphanet_98784)
Genes: CRH


Collection: ClinVar Gene-Phenotype Associations
